RRP17
Saccharomyces cerevisiae, YeastEnrichr library PPI Hubs BioGRID 2018

Set type: interaction partners of the named gene

Genes (117):
NUP157, NOP15, NUG1, NOP53, RPL39, RPL33A, MLP1, NOC3, GLC7, RPL25, REX2, MLP2, YRA2, RPF1, NUP116, RPS17B, NOG1, RPL13B, XRN1, NOC4, RPL38, RPP1B, NMD3, RPL8A, RPL27A,
FPR4, RPF2, URB1, RLP7, TIF6, RPL14B, RPL27B, CRM1, RPL1B, NSA2, RPL19B, NOP2, RPL35B, RPL24B, RPL13A, GDT1, KAP120, ERB1, RPL26B, RPL9A, DHH1, RPL16A, SPC72, FPR3, RPL6B,
RPL6A, RPL31A, RRP12, RPL33B, NUP133, BRX1, MRT4, RPL20B, URE2, CIC1, RIX7, MPT5, RIX1, RAI1, NUP84, NOG2, LOC1, RPL10, NOP7, SDA1, RPL2A, RPS22A, CLB2, RLP24, RPS13,
RPL3, RPL18B, SPB1, RPL7A, RPL17B, NUP192, YTM1, RPL1A, RPP0, RPL20A, NIP7, NSA1, NUP170, RAT1, RPL9B, TYE7, RPL36A, RRP6, NUP188, NOP12, SPB4, ARX1, RPL36B, NOC2, RPL12A,
RPL18A, NUP57, RPL5, RRP15, CCR4, RPL4A, NPL3, RPL7B, COY1, HAS1, OAF1, REA1, RPL15B, RPS17A, NOP16, RPL12B, RPL19A
